GO term: limb development
Species: Macaca mulatta
Database: Gene Ontology annotations
Description: The process whose specific outcome is the progression of a limb over time, from its formation to the mature structure. A limb is an appendage of an animal used for locomotion or grasping. Examples include legs, arms or some types of fin.
Identifier: GO:0060173
Synonyms: paired limb/fin development
Parent terms: is a appendage development
Child terms with annotated genes: limb morphogenesis (43); nail development (4); deltoid tuberosity development (2); limb epidermis development (1)
Aspect: biological process
Evidence codes: IEA electronic annotation

Genes annotated directly: involved in, IEA (21):
- CHD7 (chromodomain helicase DNA binding protein 7)
- COMP (cartilage oligomeric matrix protein)
- FERMT2 (FERM domain containing kindlin 2)
- GLI3 (GLI family zinc finger 3)
- GREM1 (gremlin 1, DAN family BMP antagonist)
- INTU (inturned planar cell polarity protein)
- KREMEN1 (kringle containing transmembrane protein 1)
- KREMEN2 (kringle containing transmembrane protein 2)
- LRP4 (LDL receptor related protein 4)
- MAP3K20 (mitogen-activated protein kinase kinase kinase 20)
- NOG (noggin)
- NPR2 (natriuretic peptide receptor 2)
- PRICKLE1 (prickle planar cell polarity protein 1)
- RARG (retinoic acid receptor gamma)
- RSPO2 (R-spondin 2)
- SALL1 (spalt like transcription factor 1)
- SMOC1 (SPARC related modular calcium binding 1)
- TAF10 (TATA-box binding protein associated factor 10)
- VPS54 (VPS54 subunit of GARP complex)
- WNT3 (Wnt family member 3)
- WNT7A (Wnt family member 7A)

Further genes annotated to more specific terms (38):
- TBX2 (T-box transcription factor 2)
- COL2A1 (collagen type II alpha 1 chain)
- HDAC1 (histone deacetylase 1)
- PLXNA2 (plexin A2)
- TGFB2 (transforming growth factor beta 2)
- PCSK5 (proprotein convertase subtilisin/kexin type 5)
- TBX4 (T-box transcription factor 4)
- WDPCP (WD repeat containing planar cell polarity effector)
- TFAP2B (transcription factor AP-2 beta)
- SEMA3C (semaphorin 3C)
- PITX1 (paired like homeodomain 1)
- SP9 (Sp9 transcription factor)
- MSX1 (msh homeobox 1)
- CTNNB1 (catenin beta 1)
- AFF3 (ALF transcription elongation factor 3)
- SOX9 (SRY-box transcription factor 9)
- SHH (sonic hedgehog signaling molecule)
- SULF1 (sulfatase 1)
- ECE1 (endothelin converting enzyme 1)
- NFIA (nuclear factor I A)
- BMP4 (bone morphogenetic protein 4)
- KDF1 (keratinocyte differentiation factor 1)
- ITGB4 (integrin subunit beta 4)
- TMEM107 (transmembrane protein 107)
- SALL3 (spalt like transcription factor 3)
- IQCE (IQ motif containing E)
- CACNA1C (calcium voltage-gated channel subunit alpha1 C)
- ITGA6 (integrin subunit alpha 6)
- CIBAR1 (CBY1 interacting BAR domain containing 1)
- NIPBL (NIPBL cohesin loading factor)
- ZIC3 (Zic family member 3)
- OSR1 (odd-skipped related transcription factor 1)
- PITX2 (paired like homeodomain 2)
- TBX3 (T-box transcription factor 3)
- MEGF8 (multiple EGF like domains 8)
- PTCH1 (patched 1)
- ZNF219 (zinc finger protein 219)
- TBX5 (T-box transcription factor 5)
